Organism: Homo sapiens
Source: Enrichr library Rare Diseases AutoRIF Gene Lists
Set type: genes associated with a disease
Resource: https://amp.pharm.mssm.edu/geneshot/

Genes (9):
POLE CREBBP PSD ABO CFP FES KARS1 RHO INS

Gene list: Glaucoma sleep apnea
